DNASE1L2 (Homo sapiens): relations recorded in MSigDB transcription factor motif sets

DNASE1L2 has its expression controlled by CDC5L; EGR2.